# fructose 2,6-bisphosphate metabolic process

Organism: Arabidopsis thaliana
Source: Gene Ontology annotations
Aspect: biological process
Evidence codes: IBA biological aspect of ancestor; IDA direct assay; IEA electronic annotation

The chemical reactions and pathways involving fructose 2,6-bisphosphate. The D enantiomer is an important regulator of the glycolytic and gluconeogenic pathways. It inhibits fructose 1,6-bisphosphatase and activates phosphofructokinase.

Genes annotated directly (1):
- F2KP (fructose-2,6-bisphosphatase): involved in, IDA PMID:11672433; IEA; IBA

Identifier: GO:0006003
Synonyms: fructose 2,6-bisphosphate metabolism
Parent terms: is a organophosphate metabolic process; is a carbohydrate derivative metabolic process
